# ibuprofen pharmacokinetics pathway

Organism: Homo sapiens
Source: Rat Genome Database Pathway Ontology annotations
Evidence codes: EXP inferred from experiment

The pathway of processing - absorption, distribution, metabolism or elimination - of ibuprofen. The drug is used in the treatment of pain and inflammation. Genetic variations can result in changes in the availability of the drug.

Genes annotated directly: EXP from SMPDB (24):
CYP2C8, DNAJB11, PTGS2, HSP90B1, HSPA5, PDIA6, ERP29, SLC22A8, PDIA4, SDF2L1, SLC22A6, UGT1A10, PDIA2, UGT2B4, UGT1A1, CYP2C9, UGT2B7, CYP3A4, PPIB, HYOU1, UGT1A9, CYP2C19, PTGS1, UGT1A3

Identifier: PW:0001469
Parent terms: is a ibuprofen drug pathway
